# interleukin-6 receptor binding

Organism: Homo sapiens
Source: Gene Ontology annotations
Aspect: molecular function
Evidence codes: IDA direct assay; IEA electronic annotation; IPI physical interaction; NAS non-traceable author statement; TAS traceable author statement

Binding to an interleukin-6 receptor.

Genes annotated directly (7):
- ADAM17 (ADAM metallopeptidase domain 17): enables, IPI with IL6R PMID:16034137
- CNTF (ciliary neurotrophic factor): enables, IPI with IL6R PMID:12643274
- ERAP1 (endoplasmic reticulum aminopeptidase 1): enables, IPI with IL6R PMID:12748171
- IL6 (interleukin 6): contributes to, IPI with IL6ST PMID:12829785 | enables, TAS PMID:10925276; IPI with IL6R PMID:12829785; NAS PMID:1883960; IEA
- IL6R (interleukin 6 receptor): contributes to, IPI with IL6ST PMID:12829785
- IL6ST (interleukin 6 cytokine family signal transducer): contributes to, IPI with IL6R PMID:12829785
- PYCARD (PYD and CARD domain containing): enables, IPI with IL6ST PMID:24407287

Complexes and other annotated entities (1):
- Interleukin-6 antagonist complex: enables, IDA PMID:8702737

Identifier: GO:0005138
Parent terms: is a cytokine receptor binding; is a growth factor receptor binding
